Kinase: STK35 (serine/threonine kinase 35)
Species: Homo sapiens
Database: KEA3, STRING library
Content: functional partners from STRING

Associated proteins (500):
UVRAG IP6K3 WDFY4 UBA1 PI4KB IQGAP2 FMO5 LYPD6 ZFP62 USP43 NSMAF PLCB1 PNCK DDX11 KIF5B VPS13D STK38L C4A USP26 PLSCR4 KIF6 ATG9A CPNE3 IGBP1 DNM3
CABYR RASGEF1B UBP1 KIF19 RB1CC1 CRABP1 KIF4A ATN1 HDAC9 AWAT1 MAP3K2 VEGFA DNAH17 PIK3C2B TLL2 PIM3 C1orf87 FAM110B KDM3B KIF2C PLCD3 PRKAA1 DNM1 DDX54 MX1
PLS1 MAGED1 DNPEP KHDRBS3 PIK3CG SFT2D2 XRRA1 MFN2 TMEM72 ARRDC3 CNPY1 STK40 STK11 HECW1 MELK DNM2 ERGIC1 ACTN4 KIFC1 CSNK1A1 TSC2 PLCD1 RIMS2 ANKIB1 RPS6KB1
BOLA2B PARS2 TSSK2 FKTN KIF5C IP6K1 ATR FOXK1 KIF5A DRD1 YPEL1 TRMT1L PFAS TMEM40 PLSCR5 HDAC2 MARCKSL1 ADGRA3 KIF25 UBA7 TVP23C PITPNM2 CLIP4 METTL23 TRPC1
TBX5 MIB1 ATG16L2 MATN2 HEPACAM2 PLSCR1 STMN1 PLCB4 OSBPL3 C9orf40 KIF1B RANBP10 FUNDC2 UBL5 MRPS5 PIK3C2G KIF20A VARS1 MAPK11 MAN2C1 TAF1B TRPC4 MAP1LC3C NDUFB3 GORAB
CIB2 ATG2A TBKBP1 GABARAP WDR45B HECW2 BCAS3 METTL17 MAP3K12 SGK3 NFE2L1 STAU2 VCL TOX4 CENPE PLSCR2 KIF14 WDR45 CALM1 KIF18A GAK SPART SNX12 FUNDC1 KIF21B
TSSK4 DUSP4 PPM1L USP2 KPNA7 LDB3 KIF3B KIF27 GIGYF2 WDFY3 JUN SGMS2 TRPC5 DICER1 SF3A3 ELP3 PDYN BATF2 MRPL50 EML1 AMHR2 KIF12 RERE USP29 STK32B
MAP1LC3B2 PLCL1 PTP4A3 PEX3 C1orf174 MAP1LC3A XPNPEP3 EML2 PIK3C3 ACTN2 KIF9 NAE1 SCNM1 MX2 PTK7 OR4X1 ATG4D GOLGA7B TSSK6 ERG28 PLS3 TSPYL5 MAPK6 JUNB USP37
EXTL1 VPS13A ZSWIM3 MRPS35 TMEM255A TAF1L NCAPG DNAL4 NBR1 LRP12 MCTP2 HDAC1 PDLIM7 ACTR2 MIB2 RBMX2 PCSK9 HUNK IST1 PLCH1 INTU FMN1 KIF2A KIF26B ATG5
ATG101 ANKRD22 TSR2 PLCB3 ZFP82 FBLN2 MAPK7 ADPRHL1 RANBP9 VPS13B TSSK1B FOXL2 STAT3 MAPK4 PURA HDAC8 HIPK1 RPS6KB2 SH3PXD2A GRSF1 AARS1 MAPK1 FMN2 RPL7L1 UBA6
HMOX1 CTSD UBA3 USP8 UBXN2B TYW3 AARS2 PLSCR3 SNX11 KIF18B RPF1 FHDC1 CHCHD7 SRPK2 PIK3R4 WIPI2 SNX4 LUC7L2 RAB28 STAU1 CWF19L2 A1BG-AS1 USP50 KIF7 SLC4A11
RPS9 ADAMTSL4 ATG7 KIFC2 CDC37 OPA1 KDM3A KIF21A KIF22 CALM2 SNX30 PLEC MTOR TIMM23 SLC23A2 DAP3 ZFYVE16 SOD2 GDF10 TRIB3 TIMM23B DYNLL1 MTF2 KIF15 PLCZ1
PLCH2 TAF5L STX16 PNOC MAPK13 DYNLL2 TRAPPC8 SQSTM1 LYST PANX2 AUTS2 SGCZ ATG3 RALGPS2 CHD1L PRKAA2 OR9Q2 WIPI1 TRAPPC10 GTF2E2 UBA2 KIF1C HSPBAP1 MAPK12 CALM3
ACSL6 STARD9 CREBRF PLCG2 TRIB2 OXR1 IP6K2 FAM135B KRT2 WNK1 GALNTL6 USP21 PIK3CD KIF20B UBA5 SLC11A2 ATG4A TRRAP NPS HDAC5 ACTRT3 MAPK3 RBFOX3 STK38 KIF26A
SFT2D1 KIF3C IPMK SNX3 TBX4 SLC35B2 ANKEF1 STK32C KIF4B CDC37L1 USP32 FHOD1 LUZP2 GABARAPL1 ZNF507 DNAJA3 ACTN1 PI4KA SRF SDR16C5 PRKN GNRH2 SETD5 PASK GABARAPL2
DNM1L HDAC6 KIF23 PTPN5 CDK13 SGK2 PIM2 KIF11 BOLA2 ANXA10 TVP23B KIF16B RAI14 CNOT10 PLCB2 KIF24 HDAC10 ADCK2 HIPK2 BECN1 ATG12 TFCP2 PIK3CA SMG1 MAN2A2
EPHB2 MAP3K13 TRIM36 NIM1K TRPC3 VPS13C CDK12 CCSAP PRKCZ SNX8 TVP23A PLCL2 ZFYVE9 MFN1 MCM8 RCC1 ATG4B KIF2B KIF1A ATG16L1 HDAC7 KIF13A SGK1 KIF3A SNX10
HSP90AA1 MAPK15 PLCG1 PIM1 ATG13 SAE1 PRR14L VRK2 SAMD4A MAGEB16 IMP3 SLC44A1 CTDSPL2 KIFC3 TXK KIF13B PEX11G SOD1 PIK3C2A MPHOSPH6 HSP90AB1 ACIN1 WHRN YWHAG SNX7
TMSB4X PRKDC MYNN TSSK3 SH3PXD2B PIP4K2B C4B ZFAND3 STK32A JUND PIK3CB HDAC4 FOXK2 PDLIM5 MAP1LC3B PLCD4 TSPAN6 MAPK14 STK33 KIF17 PDLIM1 PLCE1 ANXA3 USP4 EPHA7
LCP1 TRPC7 HDAC3 SRRM3 ATG10 LIN28A SPRYD3 MRPL16 TRIB1 PINK1 SNX1 RAB12 ATG4C DIRAS1 MYCBP2 TRPC6 GPR155 MOCS3 SNX2 BTBD17 GIGYF1 URB2 RAE1 ATG2B MAPK9
